Disease: immunodeficiency 132B
Species: Caenorhabditis elegans
Database: Alliance of Genome Resources disease annotations
Description: A primary immunodeficiency disease that is characterized by recurrent upper and lower respiratory infections caused by various pathogens beginning in childhood, B-cell lymphoid hyperplasia, and dysregulation of T-cell subsets and function and that has material basis in heterozygous loss-of-function mutation in the TRAF3 gene on chromosome 14q32.
Identifier: DOID:0061097
Synonyms: IMD132B
Parent terms: is a autosomal dominant disease; is a primary immunodeficiency disease
Evidence codes: IEA electronic annotation

Associated genes (1):
- trf-1 (TNF Receptor Associated Factor (TRAF) homolog): implicated via orthology, IEA based on TRAF3 (Hsa)
